Go 6976
Homo sapiens, DSigDB

Evidence: kinase inhibitor profiling, Roche panel

Targets (6):
- AURKB (aurora kinase B): Ki 12.5893 nM
- RPS6KA3 (ribosomal protein S6 kinase A3): Ki 2.51189 nM
- TYK2 (tyrosine kinase 2): Ki 3.16228 nM
- IRAK4 (interleukin 1 receptor associated kinase 4): Ki 12.5893 nM
- PDPK1 (3-phosphoinositide dependent protein kinase 1): Ki 12.5893 nM
- JAK3 (Janus kinase 3): Ki 0.630957 nM
